# negative regulation of cellular metabolic process

Organism: Homo sapiens
Source: Harmonizome dataset GO Biological Process Annotations 2023
Set type: biological process
Association: gene-biological process associations from curated gene annotations
Measurement: association by literature curation

Any process that stops, prevents, or reduces the frequency, rate or extent of the chemical reactions and pathways by which individual cells transform chemical substances. (Gene Ontology, GO_0031324)

Genes (47):
- AATF (apoptosis antagonizing transcription factor)
- ACTN3 (actinin alpha 3)
- AKT3 (AKT serine/threonine kinase 3)
- AMH (anti-Mullerian hormone)
- BCKDK (branched chain keto acid dehydrogenase kinase)
- BRCA1 (BRCA1 DNA repair associated)
- CBFA2T3 (CBFA2/RUNX1 partner transcriptional co-repressor 3)
- CDK6 (cyclin dependent kinase 6)
- CIDEC (cell death inducing DFFA like effector c)
- FBP1 (fructose-bisphosphatase 1)
- FBXO5 (F-box protein 5)
- FLCN (folliculin)
- FZR1 (fizzy and cell division cycle 20 related 1)
- GIT1 (GIT ArfGAP 1)
- HDAC4 (histone deacetylase 4)
- HMGA2 (high mobility group AT-hook 2)
- HSP90B2P (heat shock protein 90 beta family member 2, pseudogene)
- INS (insulin)
- ITGAV (integrin subunit alpha V)
- ITGB3 (integrin subunit beta 3)
- MAP3K3 (mitogen-activated protein kinase kinase kinase 3)
- MT3 (metallothionein 3)
- NCOR1 (nuclear receptor corepressor 1)
- NUPR1 (nuclear protein 1, transcriptional regulator)
- PAX2 (paired box 2)
- PINK1 (PTEN induced kinase 1)
- PLIN5 (perilipin 5)
- PPARA (peroxisome proliferator activated receptor alpha)
- PRKN (parkin RBR E3 ubiquitin protein ligase)
- PTEN (phosphatase and tensin homolog)
- RBL1 (RB transcriptional corepressor like 1)
- SIRT1 (sirtuin 1)
- SIRT2 (sirtuin 2)
- SIRT5 (sirtuin 5)
- SIRT6 (sirtuin 6)
- SLC22A13 (solute carrier family 22 member 13)
- SREBF1 (sterol regulatory element binding transcription factor 1)
- TBX2 (T-box transcription factor 2)
- TERF2 (telomeric repeat binding factor 2)
- TERT (telomerase reverse transcriptase)
- TFAP2A (transcription factor AP-2 alpha)
- TIGAR (TP53 induced glycolysis regulatory phosphatase)
- TWIST1 (twist family bHLH transcription factor 1)
- UGT1A8 (UDP glucuronosyltransferase family 1 member A8)
- WNT1 (Wnt family member 1)
- YBX1 (Y-box binding protein 1)
- ZKSCAN3 (zinc finger with KRAB and SCAN domains 3)

Link: http://amigo.geneontology.org/amigo/term/GO_0031324
